Organism: Homo sapiens
Source: Enrichr library Rummagene kinases
Set type: gene sets mined from supplementary tables of open-access papers
Resource: https://rummagene.com/

Genes (10):
ZBTB44, IRF2BP2, AJUBA, B2M, MAP3K2, ITCH, SIRPA, ARID4B, LPGAT1, NFIB

Gene list: PMC3369932-pgen.1002751.s016.pdf-0-PKN2 PKN2
Study: PMC3369932
